Organism: Mus musculus
Source: singleCellBase
Tissue: Muller glia

Markers, PMID 33004674 (5):
Rbpms, Pou4f3, Isl2, Pou4f1, Pou4f2

Cell type: Ganglion cells, Muller glia
Subtypes: Retinal ganglion cells
Papers: Gene regulatory networks controlling vertebrate retinal regeneration
